Disease: VITAMIN D-DEPENDENT RICKETS, TYPE 3
Species: Homo sapiens
Database: Rat Genome Database disease ontology annotations
Description: An autosomal disease characterized by early-onset rickets, reduced serum levels of the vitamin D metabolites 25-hydroxyvitamin D and 1,25-dihydroxyvitamin D, and deficient responsiveness to the parent molecule as well as activated forms of vitamin D.
Identifier: DOID:9004506
Synonyms: VDDR3; Vitamin D-Dependent Rickets 3; Vitamin D-dependent rickets-3
Parent terms: is a vitamin D-dependent rickets
Evidence codes: IAGP association of genotype and phenotype

Genes annotated directly (1):
- CYP3A4 (cytochrome P450 family 3 subfamily A member 4): IAGP from OMIM; IAGP from ClinVar PMID:25741868
